Set: KEAP1-NFE2L2 Pathway R-HSA-9755511
Species: Homo sapiens
Database: Enrichr library Reactome 2022
Set type: genes taking part in a curated pathway
Resource: https://reactome.org/download-data

Genes (100):
- PSMD5 (proteasome 26S subunit, non-ATPase 5)
- PSME3 (proteasome activator subunit 3)
- FBXL17 (F-box and leucine rich repeat protein 17)
- PSMB3 (proteasome 20S subunit beta 3)
- SEM1 (SEM1 26S proteasome subunit)
- SRXN1 (sulfiredoxin 1)
- PSMC5 (proteasome 26S subunit, ATPase 5)
- PSMB7 (proteasome 20S subunit beta 7)
- MAP1LC3B (microtubule associated protein 1 light chain 3 beta)
- PSMD8 (proteasome 26S subunit, non-ATPase 8)
- PSME4 (proteasome activator subunit 4)
- SESN1 (sestrin 1)
- PSME1 (proteasome activator subunit 1)
- PSMC4 (proteasome 26S subunit, ATPase 4)
- PSMB2 (proteasome 20S subunit beta 2)
- ATF4 (activating transcription factor 4)
- PCDHB16 (protocadherin beta 16)
- RPS27A (ribosomal protein S27a)
- PSMB9 (proteasome 20S subunit beta 9)
- PSMD3 (proteasome 26S subunit, non-ATPase 3)
- CSNK2A2 (casein kinase 2 alpha 2)
- TKT (transketolase)
- PSMC1 (proteasome 26S subunit, ATPase 1)
- MAFG (MAF bZIP transcription factor G)
- BRIP1 (BRCA1 interacting DNA helicase 1)
- PSMB10 (proteasome 20S subunit beta 10)
- PSMC2 (proteasome 26S subunit, ATPase 2)
- PSMB5 (proteasome 20S subunit beta 5)
- EP300 (EP300 lysine acetyltransferase)
- UBXN7 (UBX domain protein 7)
- PSMB6 (proteasome 20S subunit beta 6)
- PSMB4 (proteasome 20S subunit beta 4)
- CUL1 (cullin 1)
- PSMA7 (proteasome 20S subunit alpha 7)
- SKP1 (S-phase kinase associated protein 1)
- TXNRD1 (thioredoxin reductase 1)
- GSK3B (glycogen synthase kinase 3 beta)
- PSMD7 (proteasome 26S subunit, non-ATPase 7)
- AKT2 (AKT serine/threonine kinase 2)
- NQO1 (NAD(P)H quinone dehydrogenase 1)
- UBC (ubiquitin C)
- GSTA1 (glutathione S-transferase alpha 1)
- TALDO1 (transaldolase 1)
- PSMA6 (proteasome 20S subunit alpha 6)
- PSMA1 (proteasome 20S subunit alpha 1)
- PSMA3 (proteasome 20S subunit alpha 3)
- PSMF1 (proteasome inhibitor subunit 1)
- SESN2 (sestrin 2)
- CDKN2A (cyclin dependent kinase inhibitor 2A)
- NOTCH1 (notch receptor 1)
- UBL4A (ubiquitin like 4A)
- PSMC3 (proteasome 26S subunit, ATPase 3)
- PSMA8 (proteasome 20S subunit alpha 8)
- PSMA2 (proteasome 20S subunit alpha 2)
- RBX1 (ring-box 1)
- UFD1 (ubiquitin recognition factor in ER associated degradation 1)
- MAFK (MAF bZIP transcription factor K)
- HMOX1 (heme oxygenase 1)
- CUL3 (cullin 3)
- PSMA4 (proteasome 20S subunit alpha 4)
- PSMB8 (proteasome 20S subunit beta 8)
- GSTA3 (glutathione S-transferase alpha 3)
- PSMB11 (proteasome subunit beta 11)
- CSNK2B (casein kinase 2 beta)
- PSMC6 (proteasome 26S subunit, ATPase 6)
- SQSTM1 (sequestosome 1)
- PSMD6 (proteasome 26S subunit, non-ATPase 6)
- KEAP1 (kelch like ECH associated protein 1)
- PRKCD (protein kinase C delta)
- GSR (glutathione-disulfide reductase)
- PHGDH (phosphoglycerate dehydrogenase)
- PSME2 (proteasome activator subunit 2)
- PSMD12 (proteasome 26S subunit, non-ATPase 12)
- NFE2L2 (NFE2 like bZIP transcription factor 2)
- MYC (MYC proto-oncogene, bHLH transcription factor)
- GCLM (glutamate-cysteine ligase modifier subunit)
- UBA52 (ubiquitin A-52 residue ribosomal protein fusion product 1)
- PSMD9 (proteasome 26S subunit, non-ATPase 9)
- CREBBP (CREB binding lysine acetyltransferase)
- PSMB1 (proteasome 20S subunit beta 1)
- PSMD4 (proteasome 26S subunit ubiquitin receptor, non-ATPase 4)
- PSMD14 (proteasome 26S subunit, non-ATPase 14)
- PSMD10 (proteasome 26S subunit, non-ATPase 10)
- PSMD2 (proteasome 26S subunit ubiquitin receptor, non-ATPase 2)
- BTRC (beta-transducin repeat containing E3 ubiquitin protein ligase)
- SKP2 (S-phase kinase associated protein 2)
- SLC7A11 (solute carrier family 7 member 11)
- IDH1 (isocitrate dehydrogenase (NADP(+)) 1)
- GCLC (glutamate-cysteine ligase catalytic subunit)
- NPLOC4 (NPL4 homolog, ubiquitin recognition factor)
- UBB (ubiquitin B)
- PSMA5 (proteasome 20S subunit alpha 5)
- AKT1 (AKT serine/threonine kinase 1)
- PSMD13 (proteasome 26S subunit, non-ATPase 13)
- MUL1 (mitochondrial E3 ubiquitin protein ligase 1)
- AKT3 (AKT serine/threonine kinase 3)
- PSMD11 (proteasome 26S subunit, non-ATPase 11)
- TRIM21 (tripartite motif containing 21)
- VCP (valosin containing protein)
- PRDX1 (peroxiredoxin 1)
